Experiment (factor, PMID, method, cell type, species): CREB1 23762244 CHIPSEQ HIPPOCAMPUS RAT
Species: Rattus norvegicus (genes given as human orthologs)
Database: ChEA3, literature ChIP-seq library
Content: genes bound by the factor in one published ChIP-seq study

Putative targets (2169):
AAAS, AACS, AAMP, AARS1, ABCB6, ABCC5, ABCF2, ABCF3, ABHD16A, ABHD2, ABLIM2, ABT1, ACAD9, ACBD4, ACIN1, ACKR4, ACLY, ACO2, ACOX3, ACP2, ACSS2, ACTB, ACTL6A, ACTN1, ACTR1A,
ACTR1B, ACTR3B, ADAM11, ADAMTS1, ADAMTS17, ADAR, ADCK5, ADIPOR1, ADNP, ADNP2, ADO, ADPGK, ADRM1, AFF4, AFG3L1P, AFTPH, AGBL5, AGFG2, AGPAT4, AHCYL1, AHCYL2, AKAP11, AKAP8L, AKIRIN1, AKT1S1,
AKT2, AKTIP, ALDH16A1, ALG12, ALG14, ALKBH5, AMBRA1, AMD1P2, AMIGO1, AMMECR1L, ANAPC10, ANAPC11, ANAPC13, ANKHD1, ANKRA2, ANKRD11, ANKRD13C, ANKRD17, ANKRD27, ANKRD34A, ANKRD9, ANKS1A, ANKZF1, ANP32A, ANP32E,
AP1G1, AP1M1, AP2B1, AP2M1, APH1A, APOB, APOOL, APPBP2, APTX, ARAF, ARAP1, ARF1, ARF4, ARFGAP1, ARFGAP2, ARFGEF2, ARFIP1, ARFIP2, ARHGAP1, ARHGAP19, ARHGAP26, ARHGAP35, ARHGEF17, ARHGEF7, ARHGEF9,
ARID3B, ARID4A, ARIH1, ARIH2, ARL13B, ARL16, ARL4A, ARMC8, ARPC4, ARPP19, ARRDC4, ASB7, ASCC3, ASCL1, ASF1B, ASPHD1, ASXL1, ATAD2, ATF2, ATF3, ATF4, ATF6B, ATF7, ATG12, ATG16L1,
ATG2A, ATG2B, ATG4A, ATG5, ATG7, ATG9B, ATL2, ATL3, ATM, ATP1A1, ATP5F1B, ATP5F1D, ATP5MC1, ATP5MC2, ATP6AP2, ATP6V0A1, ATP6V0B, ATP6V0C, ATP6V1A, ATP6V1C1, ATP6V1E2, ATP9B, ATRIP, ATRX, ATXN1L,
ATXN2L, ATXN7L1, ATXN7L2, ATXN7L3, AURKA, AXIN2, AZI2, AZIN1, B2M, B3GALNT2, B3GNT2, B3GNT9, B4GALNT4, B4GALT3, BABAM2, BAD, BAG6, BAHCC1, BANP, BAP1, BAZ1B, BBS9, BBX, BCAS3, BCL2L1,
BCL2L11, BCL2L2, BDH1, BDP1, BECN1, BEGAIN, BET1, BICD2, BIN1, BIN3, BIRC6, BLOC1S4, BLOC1S6, BMAL1, BMF, BNIP3L, BOD1, BOD1L1, BOK, BRAF, BRCA1, BRD2, BRD3, BRF2, BRMS1,
BRMS1L, BRPF1, BTAF1, BTBD3, BTBD9, BTG1, BTG2, BTRC, BUB3, BYSL, C12orf57, C1D, C2CD3, C9, CABYR, CACNG7, CALCOCO1, CALM1, CALM2, CALM3, CALR, CALU, CAMK2D, CAMK2N2, CAMLG,
CAMTA1, CAMTA2, CAND1, CANX, CAP1, CAPG, CARM1, CASC3, CASP8AP2, CATSPER2, CBLB, CBLL1, CBR4, CBX4, CBX5, CBX8, CCDC134, CCDC159, CCDC25, CCDC32, CCDC47, CCDC59, CCDC81, CCDC85B, CCDC85C,
CCDC86, CCDC9, CCDC90B, CCDC92, CCND3, CCNF, CCNG2, CCNH, CCNI, CCNK, CCNL1, CCNL2, CCNT1, CCNT2, CCNYL1, CCPG1, CCR10, CCT3, CCT4, CCT6B, CCT7, CCT8L1P, CD180, CD2BP2, CD46,
CD74, CDADC1, CDC14B, CDC27, CDC34, CDC37, CDC37L1, CDC42, CDC50A, CDCA2, CDCA4, CDCA5, CDCA8, CDH15, CDIPT, CDK10, CDK11B, CDK19, CDK2, CDK2AP2, CDK4, CDK5, CDK5R2, CDK8, CDKAL1,
CDKN1A, CDNF, CDR2, CDV3, CEBPB, CEBPG, CELF3, CELF6, CELSR3, CENPK, CENPO, CEP120, CEP131, CEP164, CEP41, CEP55, CEP57, CEP95, CEPT1, CERS6, CERT1, CES5A, CFAP20, CFL1, CGGBP1,
CHAC1, CHCHD1, CHCHD3, CHCHD6, CHD2, CHD6, CHD8, CHEK1, CHERP, CHID1, CHKA, CHKB, CHMP1B, CHMP2A, CHMP4B, CHMP7, CHPF, CHRM4, CHUK, CIAO1, CIAO2A, CIC, CINP, CIRBP, CITED2,
CKAP2L, CKAP5, CKB, CKMT1A, CLCN3, CLDND1, CLEC16A, CLIC6, CLK3, CLPB, CLSTN3, CLTB, CLTC, CMTR1, CNNM2, CNNM3, CNOT1, CNOT10, CNOT3, CNOT4, CNOT6, CNOT9, CNPY3, CNTN4, COL16A1,
COL1A1, COPS8, COPZ1, COQ10B, COQ7, COX5A, COX8A, CPD, CPEB4, CPN2, CPNE4, CPSF6, CR2, CREB1, CREB3L2, CREM, CRK, CRKL, CRTC2, CRY1, CRYZL1, CSDC2, CSDE1, CSE1L, CSNK1A1,
CSNK1D, CSNK1G2, CSNK2A1, CSPP1, CSRNP1, CSTF2T, CSTF3, CTCF, CTDNEP1, CTDP1, CTNND1, CTTNBP2NL, CTU2, CUTA, CWC25, CWF19L1, CXXC1, CYB561D1, CYB561D2, CYB5D2, CYB5R4, CYP51A1, CYRIA, CYSLTR2, CYTH2,
DAD1, DARS2, DAXX, DAZAP2, DBP, DCAF1, DCAF11, DCAF15, DCAF6, DCAF7, DCAF8, DCAKD, DCLK1, DCP1A, DCPS, DCTN2, DCTN3, DCTN4, DCTPP1, DCUN1D3, DCUN1D5, DDA1, DDB1, DDC, DDIT3,
DDIT4, DDX17, DDX19B, DDX23, DDX27, DDX28, DDX31, DDX49, DDX50, DDX52, DDX56, DEDD2, DEF8, DENND4A, DENND4B, DENND6B, DERL1, DERL2, DERL3, DGAT1, DGAT2, DGCR6, DGUOK, DHRS1, DHX30,
DHX33, DHX36, DHX40, DHX8, DIABLO, DIS3, DLG4, DNAAF19, DNAJA1, DNAJA3, DNAJA4, DNAJB1, DNAJB12, DNAJB2, DNAJB5, DNAJB6, DNAJB9, DNAJC13, DNAJC27, DNAJC9, DNM2, DNM3, DNTTIP1, DOCK4, DOLPP1,
DPH3, DRC10, DTD1, DTL, DUS4L, DUSP1, DUSP23, DUSP3, DUSP6, DUSP7, DUSP8, DVL2, DYNC1I2, DYNLRB1, DYRK1A, DYRK1B, E2F1, E2F3, E4F1, EAF2, EBF3, ECD, ECEL1, EDC3, EDEM3,
EEF1A1, EEF1D, EEF1G, EEF2, EFNB2, EFR3A, EGF, EGLN3, EGR1, EHD4, EID1, EIF1, EIF2A, EIF2AK3, EIF2B1, EIF2B2, EIF2B4, EIF2S2, EIF3A, EIF3B, EIF4A1, EIF4A2, EIF4A3, EIF4B, EIF4E,
EIF4ENIF1, EIF4G2, EIF5A, EIPR1, ELAVL2, ELF2, ELFN2, ELK4, ELL, ELL2, ELMO2, ELMOD2, ELOC, ELOVL5, EMC2, EMC4, EMD, EMG1, EN1, ENHO, ENPP5, ENSA, ENTPD6, ENTREP3, ENY2,
EPHB3, EPM2AIP1, EPN1, EPRS1, EPS15, ERF, ERGIC2, ERI3, ERLIN2, ESCO1, ESPL1, ESRRA, ESS2, ESYT1, ESYT2, ETF1, ETNK2, ETV3, ETV5, EVI5L, EXD2, EXO1, EXOC4, EXOC5, EXOSC7,
EXOSC9, EXT1, EZR, FADS2, FAF1, FAF2, FAHD1, FAM117A, FAM131A, FAM135A, FAM168A, FAM174A, FAM185A, FAM53A, FAM53C, FAM76A, FAM78B, FANCD2, FAR1, FARSB, FASN, FASTK, FBRS, FBXL18, FBXL19,
FBXL20, FBXO11, FBXO16, FBXO33, FBXO34, FBXO36, FBXO8, FBXO9, FBXW11, FBXW2, FBXW7, FBXW9, FCF1, FCHSD1, FDFT1, FDPS, FDX2, FDXR, FEM1B, FERMT2, FGF7, FHIP1B, FILIP1L, FIZ1, FKBP2,
FKBPL, FLAD1, FMC1, FMNL3, FNBP4, FNTB, FOS, FOSB, FOSL2, FOXJ2, FOXN3, FOXO3, FOXRED1, FPGT, FRAT1, FRMD5, FRYL, FTH1, FTO, FTSJ3, FUBP3, FXR2, FZD2, G3BP1, G3BP2,
GABARAP, GABARAPL2, GABPA, GABPB1, GABPB2, GALK2, GALNT11, GAN, GANAB, GAPDH, GAR1, GAS1, GATAD2A, GATC, GBF1, GCH1, GCLC, GDE1, GEMIN6, GGA1, GGNBP2, GGPS1, GHITM, GLA, GLE1,
GLOD4, GLS, GMPPA, GMPPB, GMPR2, GNA14, GNAI2, GNAI3, GNB2, GNGT2, GNPDA1, GOLGA1, GOLGA3, GOLIM4, GOLM2, GOLPH3, GOLPH3L, GOSR2, GOT1, GPAM, GPBP1, GPHN, GPHRB, GPR84, GPS1,
GPS2, GPSM3, GPX4, GRAMD1B, GRAMD2A, GRHL1, GRK2, GRK6, GRN, GRWD1, GSE1, GSK3A, GSK3B, GSPT1, GSTCD, GSTZ1, GTF2A1, GTF2B, GTF2F1, GTF2I, GTF3C1, GTF3C2, GTF3C4, GTPBP1, GTPBP10,
GTPBP2, GUK1, H2AX, H2AZ2, H2BC6, H2BP2, H3-3B, HABP4, HAND2, HAT1, HAUS5, HBP1, HDAC4, HDAC5, HECA, HEMK2, HERC2, HERPUD1, HERPUD2, HES1, HEXIM1, HEXIM2, HGD, HIC1, HIC2,
HIGD2A, HINFP, HIP1, HIPK1, HIRIP3, HK2, HLF, HM13, HMBS, HMG20A, HMGB1, HMGCR, HMGN3, HMGXB3, HNRNPA2B1, HNRNPA3, HNRNPAB, HNRNPC, HNRNPDL, HNRNPH1, HNRNPK, HNRNPL, HNRNPR, HNRNPUL1, HNRNPUL2,
HOMER1, HOOK2, HOXC10, HOXC8, HPS5, HS1BP3, HS3ST3B1, HSP90AB1, HSPA13, HSPA5, HSPA8, HSPBP1, HSPE1, HSPH1, HTT, HUWE1, HYAL2, HYOU1, ICE2, ID1, ID2, ID3, IDH3B, IDI1, IER2,
IER5L, IFRD1, IFRD2, IFT122, IFT140, IFT172, IFT52, IGBP1, IGSF9B, IKBKB, ILF3, IMPDH1, INCENP, ING1, ING2, ING3, ING4, INO80, INPP5A, INSIG1, INTS3, INTS5, INTS6, INTS9, INVS,
IP6K1, IPO11, IPO7, IPO9, IPPK, IRAK1BP1, IRF2BP1, IRF2BP2, ISCA1, ISCU, ISL1, ITFG2, ITPKC, IVNS1ABP, IWS1, JARID2, JMJD1C, JOSD1, JOSD2, JTB, JUN, JUNB, JUND, JUP, KAT5,
KAT6B, KAT7, KAT8, KATNB1, KCNAB2, KCNC3, KCNN3, KCNRG, KCTD7, KDELR1, KDM2A, KDM2B, KDM3A, KDM4A, KDM4B, KDM4D, KDM5A, KDM5B, KDM6A, KDM6B, KHSRP, KIF18A, KIF1B, KIF26B, KIF2C,
KIF3C, KIF5C, KIF7, KLC1, KLC2, KLF10, KLF13, KLF2, KLF4, KLF5, KLF6, KLF9, KLHDC10, KLHDC3, KLHDC4, KLHL11, KLHL12, KLHL15, KLHL18, KLHL25, KLHL7, KMT2B, KMT2C, KMT2E, KMT5A,
KMT5B, KMT5C, KPNA3, KPNB1, KREMEN1, KRTCAP2, KTN1, KYAT1, L3MBTL2, LAMTOR2, LANCL1, LANCL2, LAPTM4A, LARP4, LARP7, LARS1, LCLAT1, LCMT1, LCMT2, LCORL, LDHA, LEKR1, LEMD3, LENG9, LEPROT,
LETM2, LHX2, LIAS, LIN52, LIX1, LMAN2, LMAN2L, LMBR1, LMBR1L, LMBRD1, LMNA, LMO1, LMTK2, LMX1B, LNPEP, LNX2, LONP1, LRCH4, LRIG2, LRRC14, LRRC57, LRRC59, LRRC8A, LRTOMT, LSG1,
LSM2, LTA4H, LTN1, LUC7L, LYAR, M6PR, MACO1, MACROD2, MACROH2A1, MAEA, MAFF, MAFK, MAGI3, MAGOH, MAGOHB, MAML1, MAML3, MAMSTR, MAN1B1, MANF, MAP1LC3A, MAP2K1, MAP2K3, MAP3K11, MAP3K13,
MAP3K3, MAP3K7, MAPK6, MAPK7, MAPKAPK5, MAPRE1, MAPRE2, MARK2, MARK3, MATR3, MAX, MAZ, MBD1, MBD6, MBIP, MBNL2, MCM5, MCM7, MCRS1, MCTS1, MDC1, MDH1, MDH1B, MDN1, ME2,
MECR, MED11, MED13L, MED24, MED27, MED31, MED6, MED9, MEF2A, MEF2D, MEIS1, MEN1, MEPCE, METTL1, METTL14, METTL17, MEX3A, MEX3B, MFN2, MGA, MIB2, MIDN, MIEF1, MIF, MINK1,
MKLN1, MLEC, MLF2, MLLT11, MLST8, MLXIP, MMAB, MMACHC, MMGT1, MMP14, MMS19, MNT, MOAP1, MOCS3, MOG, MON1B, MON2, MORF4L1, MORF4L2, MORN1, MORN4, MPHOSPH9, MPPED2, MPZL3, MRE11,
MRPL12, MRPL14, MRPL2, MRPL24, MRPL28, MRPL4, MRPL41, MRPL47, MRPL48, MRPL49, MRPS12, MSH5, MSI2, MSMO1, MSRB3, MTF1, MTF2, MTHFD1, MTHFR, MTMR4, MTREX, MTTP, MUL1, MVD, MXD1,
MXD4, MXI1, MYD88, MYH10, MYH14, MYH9, MYL6, MYNN, MYOD1, MYOZ1, MYPN, MYPOP, N4BP1, N4BP2L2, NAA20, NAA38, NAA40, NABP1, NABP2, NACAD, NANOS3, NAP1L2, NAP1L4, NAPA, NARS1,
NASP, NCAPH2, NCBP2, NCDN, NCK1, NCLN, NCOA2, NCOR2, NDC1, NDEL1, NDUFA10, NDUFA7, NDUFAF3, NDUFB2, NDUFB3, NDUFS3, NDUFS7, NDUFS8, NDUFV1, NECAP1, NECTIN1, NECTIN2, NEFH, NEFM, NEK1,
NELFA, NEMF, NEU1, NF1, NF2, NFATC2IP, NFE2L1, NFIL3, NFKB2, NFKBIB, NFKBID, NFKBIL1, NFX1, NFYB, NFYC, NGDN, NICN1, NIPA2, NIPAL3, NIPBL, NIT1, NLK, NMT1, NOC4L, NOL10,
NOLC1, NOM1, NONO, NOP14, NOP53, NOP58, NOVA1, NPHP1, NPM1, NR1D1, NR1D2, NR1H2, NR2C1, NR2C2, NR4A1, NR4A2, NR4A3, NR6A1, NRAS, NRDC, NRIP1, NRN1, NRXN2, NSD3, NSMCE3,
NSRP1, NSUN6, NTHL1, NTMT1, NUAK2, NUBP2, NUBPL, NUCB2, NUCKS1, NUDCD3, NUDT14, NUDT18, NUDT19, NUDT21, NUFIP1, NUFIP2, NUMA1, NUP133, NUP153, NUP155, NUP160, NUP214, NUP42, NUP98, NUS1,
NUTF2, NXF1, OAT, OBSL1, OCEL1, ODF2, ODF2L, OGA, OGDH, OGFR, OPA1, ORAI3, ORC5, ORMDL3, OS9, OSBP, OSBPL11, OSBPL2, OSBPL3, OSBPL8, OTUB1, OTUB2, OTUD4, OTUD5, OTUD6B,
OXR1, P4HB, PA2G4, PABIR1, PABPC1, PABPN1, PACRG, PACRGL, PAFAH1B1, PAIP2, PAIP2B, PAK1IP1, PAN2, PANK1, PANK3, PAPOLA, PAPSS2, PAQR4, PARD6A, PARD6B, PARVA, PCBP1, PCBP2, PCDHB1, PCDHGC3,
PCDHGC4, PCED1A, PCF11, PCID2, PCLO, PCNA, PCNP, PCNT, PCYOX1L, PCYT1A, PCYT2, PDAP1, PDCD7, PDE10A, PDE4A, PDE4B, PDE4DIP, PDE6D, PDE8A, PDHB, PDK2, PEF1, PEG3, PELP1, PER1,
PER2, PEX12, PFN3, PGAP3, PGK1, PGK2, PGP, PGRMC2, PHAX, PHB1, PHF12, PHF20, PHF23, PHLPP1, PHTF2, PI4K2A, PIAS4, PICK1, PIGG, PIGM, PIK3C2A, PIK3C3, PIK3R3, PIK3R4, PIM1,
PIM3, PIN1, PIP4K2B, PIP4P1, PITPNA, PJA1, PJA2, PKM, PKNOX1, PLA2G6, PLAA, PLCXD1, PLD3, PLEC, PLEKHA1, PLEKHH3, PLEKHJ1, PLK1, PLK2, PLRG1, PMVK, PNPLA3, PNPO, PNRC1, POC1A,
POFUT4, POGLUT2, POGZ, POLA1, POLB, POLD4, POLL, POLR1F, POLR2A, POLR3D, POM121, POMC, POP4, PPARA, PPFIA3, PPIA, PPIB, PPIG, PPIL4, PPM1A, PPM1B, PPM1D, PPM1G, PPM1N, PPOX,
PPP1R10, PPP1R11, PPP1R12B, PPP1R15A, PPP1R3F, PPP1R7, PPP2CA, PPP2R1A, PPP2R5A, PPP2R5B, PPP2R5C, PPP2R5D, PPP2R5E, PPP3R1, PPP4C, PPP4R3A, PPP4R3B, PPP6C, PPP6R1, PPP6R3, PPRC1, PPT2, PRCC, PRCP, PRDM11,
PRDM4, PREB, PREPL, PRIM1, PRKAB2, PRKACA, PRKACB, PRKAG1, PRKD2, PRKN, PRMT1, PRMT5, PRPF19, PRPF38A, PRPF38B, PRPF40A, PRPF6, PRR3, PRR7, PRRC2A, PRRC2C, PSAT1, PSD2, PSEN1, PSKH1,
PSMA5, PSMB10, PSMB2, PSMB5, PSMC3, PSMC4, PSMD11, PSMD3, PSMD7, PSME3, PSME3IP1, PSPH, PSTPIP2, PTEN, PTGES3, PTMA, PTMS, PTP4A1, PTPN2, PTPN23, PTPN4, PTPRN, PTRH1, PUF60, PURA,
PURB, PUS10, PWP1, PWWP2A, QARS, QTRT2, R3HDM1, RAB10, RAB11A, RAB11B, RAB11FIP3, RAB14, RAB1A, RAB21, RAB2B, RAB30, RAB33B, RAB3C, RAB3GAP1, RAB40C, RAB4A, RAB4B, RAB5A, RAB5B, RAB5C,
RAB6A, RAB7A, RAB8A, RAB8B, RABGAP1, RABL3, RAD23A, RAD51, RAD51C, RALBP1, RALGAPA1, RALGAPB, RALGPS1, RANBP10, RANBP2, RANBP6, RANGAP1, RAP2A, RAPGEF6, RASAL2, RASSF7, RBBP6, RBFOX1, RBFOX2, RBL1,
RBM14, RBM15, RBM15B, RBM18, RBM22, RBM27, RBM3, RBM39, RBM4, RBM42, RBM4B, RBM6, RBM7, RBM8A, RBPJ, RBX1, RC3H2, RCC2, RCCD1, RCE1, RCL1, RCOR1, REEP2, REL, RELB,
RERE, RETREG3, REXO2, RFC4, RFT1, RFX1, RFX3, RFX5, RGS9, RHBDD1, RHBDD3, RHEB, RHEBL1, RHOA, RHOB, RHOF, RHOQ, RIC8B, RIMBP3, RING1, RIPOR1, RLF, RMDN3, RNASEH1, RNASEH2A,
RNF121, RNF126, RNF13, RNF141, RNF214, RNF31, RNF39, RNF4, RNF40, RNF44, RNF5, RNF7, RNFT2, RNH1, RNPS1, RPE, RPL13, RPL13A, RPL24, RPL26, RPL34, RPL41, RPLP2, RPN2, RPP14,
RPRD1A, RPRD1B, RPS13, RPS14, RPS19, RPS24, RPS27, RPS3, RPS6KA5, RPS6KB2, RPUSD2, RRBP1, RRM1, RRP1, RRP12, RRP1B, RSAD1, RSBN1, RSF1, RSL24D1, RSRC1, RTL6, RUNDC3A, RWDD4, SACM1L,
SAFB2, SAMD14, SAMD4B, SAP130, SAP30, SAP30BP, SAR1A, SARAF, SARNP, SART1, SASS6, SCAI, SCAMP2, SCG2, SCRT1, SCYL1, SCYL2, SDF2, SEC11C, SEC16A, SEC22A, SEC23B, SEC23IP, SEC24A, SEC24C,
SECISBP2, SEL1L, SELENOI, SEMA3B, SEMA4B, SEMA6A, SENP1, SENP2, SENP3, SENP5, SERF2, SERTAD1, SERTAD2, SERTAD3, SESN3, SETD1A, SETD5, SF1, SF3B2, SF3B5, SFXN3, SGF29, SGIP1, SGTA, SH2B1,
SH3BP5L, SH3GL3, SHARPIN, SHC1, SHF, SHISA7, SHOC2, SIAH2, SIDT2, SIK1, SIK3, SIL1, SIN3A, SINHCAF, SIPA1L2, SIPA1L3, SKA2, SKIC2, SKIC8, SKIL, SKP1, SLAIN1, SLC20A1, SLC22A17, SLC22A8,
SLC25A1, SLC25A11, SLC25A13, SLC25A16, SLC25A25, SLC25A28, SLC25A3, SLC25A33, SLC25A37, SLC25A4, SLC25A42, SLC25A5, SLC30A5, SLC35B1, SLC35E1, SLC37A4, SLC38A10, SLC39A13, SLC39A3, SLC39A6, SLC39A7, SLC39A9, SLC3A2, SLC41A1, SLC43A2,
SLC45A1, SLC66A2, SLC9D1, SLF2, SLX1B, SMAD7, SMARCA5, SMARCAD1, SMARCAL1, SMARCD2, SMG7, SMPD3, SMPD4, SMU1, SNAP25, SNAPC1, SNAPIN, SND1, SNF8, SNRNP70, SNRPA, SNRPC, SNX13, SNX15, SNX16,
SOAT1, SOCS3, SOD1, SON, SORL1, SORT1, SOS1, SOX12, SOX4, SP1, SP2, SP4, SPAG4, SPAG7, SPAG9, SPCS2, SPG11, SPHK2, SPNS1, SPOCK2, SPOP, SPP2, SPRED1, SPRED2, SPRYD3,
SPTLC1, SPTLC2, SPTY2D1, SRA1, SREBF1, SREBF2, SRF, SRGAP2, SRRD, SRRM2, SRRM4, SRSF1, SRSF11, SRSF2, SRSF3, SRSF6, SRXN1, SSBP2, SSNA1, SSPN, SSR4, SSTR2, SSU72, STAMBP, STARD4,
STAT3, STIP1, STK11, STK16, STK25, STK40, STN1, STRN, STT3A, STT3B, STX18, STX4, STX5, STX6, SUFU, SUGP1, SUGT1, SULT4A1, SUN1, SUPV3L1, SUZ12, SYNCRIP, SYNJ1, SYT1, SYT4,
SYT7, SYVN1, TAF1, TAF10, TAF11, TAF2, TAF4B, TAF7, TAOK2, TAP1, TARBP2, TASP1, TATDN1, TAX1BP3, TBC1D10A, TBC1D10B, TBC1D15, TBC1D22A, TBC1D22B, TBC1D23, TBC1D31, TBCB, TBCC, TBCCD1, TBL3,
TBP, TBX20, TBX3, TBXT, TCEAL8, TCERG1, TCF25, TCF4, TCOF1, TEAD1, TEF, TENM2, TERF2, TESK1, TFB1M, TFPT, TGFBRAP1, THADA, THAP11, THAP4, THAP7, THOC1, THOC6, THRAP3, THUMPD1,
TIAL1, TIMM22, TIMM44, TIMM50, TINF2, TIPRL, TKT, TLCD2, TLE1, TLE3, TLE4, TLN1, TLX3, TM9SF1, TM9SF2, TM9SF4, TMCO5A, TMED9, TMEM101, TMEM108, TMEM109, TMEM11, TMEM115, TMEM120B, TMEM131,
TMEM147, TMEM170A, TMEM175, TMEM179B, TMEM183A, TMEM198, TMEM203, TMEM208, TMEM218, TMEM222, TMEM231, TMEM237, TMEM33, TMEM39A, TMEM59, TMEM86A, TMEM9B, TMUB1, TMUB2, TMX2, TNK2, TNKS, TNPO2, TNRC18, TNRC6B,
TOB1, TOB2, TOGARAM1, TOM1, TOM1L2, TOMM40, TOMM6, TOP1, TOP2B, TOP3A, TOPBP1, TOR1AIP2, TOR1B, TPD52L2, TPM3, TPP1, TPP2, TPR, TPRN, TPT1, TRA2A, TRA2B, TRAF2, TRAF4, TRAF7,
TRAK2, TRAPPC9, TRIB1, TRIB3, TRIM26, TRIM39, TRIM41, TRIM44, TRIM45, TRMT2A, TRMT6, TRMT61A, TROAP, TRPC3, TRPC4AP, TRPM7, TRUB1, TSC22D1, TSC22D2, TSC22D3, TSGA10, TSHZ2, TSLIG3A, TSPAN18, TSPAN31,
TSPYL2, TSPYL4, TSSC4, TTBK2, TTC1, TTC14, TTLL13, TTLL5, TTPAL, TUBA1A, TUBA1C, TUBA4A, TUBB2A, TUBB3, TUBB4B, TUBD1, TUBE1, TUBGCP3, TUBGCP6, TUFM, TUSC2, TUT1, TUT7, TWF1, TXN2,
TXNDC11, TXNDC16, TXNIP, TXNL1, TXNL4B, TXNRD1, TYSND1, TYW1, U2AF1, U2AF1L4, UBA52, UBAC1, UBALD1, UBALD2, UBAP1, UBAP2, UBB, UBE2B, UBE2C, UBE2G1, UBE2I, UBE2M, UBE2N, UBE2O, UBE2Q1,
UBE4A, UBFD1, UBL3, UBN1, UBN2, UBP1, UBQLN1, UBR1, UBR2, UBR4, UBTF, UBXN4, UCHL5, UFD1, UGGT1, ULK2, UMPS, UNK, UQCRFS1, UQCRQ, USE1, USF1, USP1, USP14, USP16,
USP19, USP2, USP22, USP25, USP28, USP32, USP36, USP38, USP42, USP5, USP53, USP8, USP9X, USPL1, UTP18, UVRAG, UXT, VAMP1, VAMP3, VAPA, VAV3, VCL, VCP, VCPIP1, VDAC1,
VEZT, VGF, VIM, VIPAS39, VKORC1L1, VMP1, VPS18, VPS37A, VPS37B, VPS4B, VPS52, VPS72, WAPL, WARS1, WARS2, WASF1, WASF2, WBP2, WDHD1, WDR12, WDR26, WDR27, WDR3, WDR33, WDR36,
WDR4, WDR43, WDR45B, WDR47, WDR48, WDR53, WDR59, WDR6, WDR74, WDR90, WEE1, WHR1, WIZ, WNT7A, WRNIP1, WSB1, XAB2, XBP1, XIRP1, XKR6, XPNPEP1, XPNPEP3, XPO1, XPO4, XRCC4,
XRCC6, XRN1, XRN2, YIF1A, YIF1B, YIPF2, YIPF4, YTHDC2, YTHDF1, YTHDF3, YWHAG, YWHAQ, YWHAZ, YY1, ZBTB11, ZBTB20, ZBTB22, ZBTB3, ZBTB37, ZBTB38, ZBTB43, ZBTB5, ZBTB7A, ZBTB7B, ZBTB8B,
ZC3H10, ZC3H11A, ZC3H18, ZC3H3, ZC3H4, ZC3H6, ZCCHC2, ZCCHC7, ZCRB1, ZDHHC12, ZDHHC16, ZDHHC24, ZDHHC4, ZDHHC5, ZDHHC9, ZER1, ZFAND2A, ZFAND2B, ZFAND5, ZFAND6, ZFAT, ZFC3H1, ZFP36L2, ZFP91, ZFR,
ZFR2, ZFYVE1, ZFYVE21, ZFYVE27, ZHX1, ZHX2, ZMAT3, ZMIZ1, ZMYND8, ZNF394, ZNFX1, ZNG1A, ZNRD2, ZRANB1, ZSCAN22, ZSWIM1, ZSWIM4, ZSWIM7, ZWILCH
